# homeostasis/metabolism phenotype

Organism: Mus musculus
Source: Mouse Genome Informatics, Mammalian Phenotype annotations of single-gene genotypes
Further genes annotated only to more specific terms: 7083

the observable morphological and physiological characteristics related to a state of equilibrium in the body with respect to various functions and to chemical composition of the fluids and tissues or the processes that cause many of the chemical changes in living mammalian organisms that are manifested through development and lifespan

Genes whose perturbation gives this phenotype (5):
- Iigp1c (interferon inducible GTPase 1C): Iigp1c<M1Btlr>/Iigp1c<M1Btlr> PMID:35842425
- Npl (N-acetylneuraminate pyruvate lyase): Npl<em2Avps>/Npl<em2Avps> PMID:37390204
- Pls3 (plastin 3 (T-isoform)): Pls3<em1Bult>/Y PMID:37751738
- Casp1 (caspase 1): Casp1<tm1Flv>/Casp1<tm1Flv> PMID:26832955
- Wdr45 (WD repeat domain 45): Wdr45<em1Wrst>/Y PMID:34043061

Identifier: MP:0005376
Parent terms: is a mammalian phenotype
Child terms with annotated genes: abnormal homeostasis (6365); abnormal response to injury (595); abnormal metabolism (1041); abnormal physiological response to xenobiotic (643); abnormal xenobiotic pharmacokinetics (30); wounding (1); abnormal response to oxidative stress (49); abnormal amyloid deposition (29); abnormal physiological response to hypoxia (4)
